Relations of Homo sapiens DDB1 in curated interaction databases, through Pathway Commons (part 2 of 2)

DDB1 interacts with NCOA5 (BioGRID) [PMID 22939629]; NEDD4 (BioGRID) [PMID 35831314]; NEDD8 (IntAct/DIP/BioGRID) [PMID 16503656, 16964240, 18274552, 21145461, 27029275]; NEDD8-MDP1 (BioGRID) [PMID 35271311]; NEK7 (IntAct) [PMID 20360068]; NF2 (BioGRID) [PMID 18332868, 20178741, 26549023, 33058421]; NFX1 (BioGRID) [PMID 31059266]; NINL (BioGRID) [PMID 26485645]; NKX2-1 (BioGRID) [PMID 28192407]; NPHP4 (IntAct/BioGRID) [PMID 22863007]; NR1I2 (BioGRID) [PMID 24438055]; NR2C2 (BioGRID) [PMID 24703702]; NRBP1 (BioGRID) [PMID 32160551]; NRBP2 (IntAct/BioGRID) [PMID 32707033]; NTRK1 (BioGRID) [PMID 25921289]; NUCKS1 (BioGRID) [PMID 35271311]; NUDCD3 (IntAct) [PMID 25036637]; NUMA1 (BioGRID) [PMID 22939629, 35271311]; NUP133 (BioGRID) [PMID 22939629]; NUP43 (BioGRID) [PMID 17079684]; NUP93 (BioGRID) [PMID 35831314]; NUPR1 (BioGRID) [PMID 32780723]; NXF1 (BioGRID) [PMID 22939629]; OBSL1 (BioGRID) [PMID 24711643]; OTUD1 (BioGRID) [PMID 33898171].
DDB1 interacts with OXSR1 (BioGRID) [PMID 31614064]; P2RY6 (IntAct/BioGRID) [PMID 30833792]; PAAF1 (IntAct) [PMID 19214193]; PABPC1 (BioGRID) [PMID 35831314]; PAK1 (IntAct/BioGRID) [PMID 31980649]; PAK6 (IntAct/BioGRID) [PMID 32707033]; PBK (BioGRID) [PMID 35831314]; PCGF1 (BioGRID) [PMID 26687479]; PCNA (BioGRID) [PMID 16964240]; PER2 (IntAct) [PMID 26431207]; PERP (BioGRID) [PMID 35178836]; PFKL (BioGRID) [PMID 35831314]; PHB1 (BioGRID) [PMID 27025967]; PHF1 (IntAct/BioGRID) [PMID 23238014, 29846670]; PHIP (BioGRID) [PMID 16949367, 16964240, 26344197, 29089422, 30018425, 31911655 and 4 more]; PIDD1 (BioGRID) [PMID 21415862]; PIH1D1 (BioGRID) [PMID 28515276]; PIN1 (BioGRID) [PMID 16055720]; PLEKHA2 (BioGRID) [PMID 19786618]; PLEKHA4 (BioGRID) [PMID 31091453]; PLOD2 (BioGRID) [PMID 35831314]; PMEPA1 (BioGRID) [PMID 31605013]; PMS2 (BioGRID) [PMID 17148452]; POLE (BioGRID) [PMID 27235625]; POLR2A (BioGRID) [PMID 16916636, 32355176, 35831314].
DDB1 interacts with POLR2J (BioGRID) [PMID 17643375]; POLRMT (BioGRID) [PMID 35271311]; POU5F1 (BioGRID) [PMID 26687479]; PPDPF (BioGRID) [PMID 34031390]; PPP1CA (BioGRID) [PMID 29669786]; PPP2R1A (BioGRID) [PMID 35831314]; PPP5C (IntAct/BioGRID) [PMID 28330616]; PPT1 (BioGRID) [PMID 26217791]; PRC1 (BioGRID) [PMID 31586073]; PRKAB1 (IntAct) [PMID 17353931]; PRKACG (IntAct/BioGRID) [PMID 32707033]; PRKCZ (IntAct/BioGRID) [PMID 31980649]; PRKN (BioGRID) [PMID 35256949, 35509820]; PRMT1 (BioGRID) [PMID 34728620]; PRMT5 (BioGRID) [PMID 29846670]; PRNP (IntAct/BioGRID) [PMID 29791485]; PRP4K (IntAct) [PMID 31585087]; PRPF4 (BioGRID) [PMID 35831314]; PRPF8 (BioGRID) [PMID 28515276, 35831314]; PSMA1 (BioGRID) [PMID 26344197, 35831314]; PSMA6 (BioGRID) [PMID 35831314]; PSMA7 (IntAct) [PMID 19214193]; PSMB1 (BioGRID) [PMID 35831314]; PSMB6 (BioGRID) [PMID 35831314]; PSMC1 (IntAct) [PMID 19214193].
DDB1 interacts with PSMC2 (IntAct) [PMID 19214193]; PSMC3 (IntAct) [PMID 19214193]; PSMC4 (IntAct) [PMID 19214193]; PSMC5 (IntAct/BioGRID) [PMID 19214193, 35831314]; PSMD1 (IntAct/BioGRID) [PMID 19214193, 35831314]; PSMD10 (IntAct/BioGRID) [PMID 19214193, 35831314]; PSMD11 (IntAct) [PMID 19214193]; PSMD12 (IntAct/BioGRID) [PMID 19214193, 35831314]; PSMD14 (IntAct/BioGRID) [PMID 19214193, 35530310]; PSMD2 (IntAct) [PMID 19214193]; PSMD3 (IntAct/BioGRID) [PMID 19214193, 35831314]; PSMD5 (IntAct) [PMID 19214193]; PSMD6 (IntAct/BioGRID) [PMID 19214193, 35831314]; PSMD7 (IntAct) [PMID 19214193]; PTEN (BioGRID) [PMID 26561776]; PTP4A1 (BioGRID) [PMID 28675297]; PTPDC1 (BioGRID) [PMID 28675297]; PTPN1 (BioGRID) [PMID 35831314]; PTPN14 (BioGRID) [PMID 22948661]; PUF60 (BioGRID) [PMID 22939629]; PWP1 (BioGRID) [PMID 17079684]; PYGO2 (BioGRID) [PMID 26170450]; PYHIN1 (IntAct/BioGRID) [PMID 25665578]; RAB1A (BioGRID) [PMID 35831314]; RAD21 (BioGRID) [PMID 22145905].
DDB1 interacts with RAF1 (BioGRID) [PMID 34017080, 36244648]; RAG1 (BioGRID) [PMID 22157821]; RAG2 (BioGRID) [PMID 22157821]; RANBP9 (BioGRID) [PMID 22939629]; RASSF1 (BioGRID) [PMID 21205828]; RASSF10 (IntAct/BioGRID) [PMID 24366813]; RASSF9 (IntAct/BioGRID) [PMID 24366813]; RBBP4 (IntAct/BioGRID) [PMID 17079684, 23238014, 25795299, 34026424]; RBBP5 (IntAct/BioGRID) [PMID 17041588, 35831314]; RBBP7 (IntAct/BioGRID) [PMID 23238014, 25795299, 29738775, 31911655, 34026424, 35831314]; RBM39 (BioGRID) [PMID 28302793]; RBP1 (BioGRID) [PMID 25189618]; RBX1 (IntAct/DIP/BioGRID) [PMID 15448697, 16473935, 16678110, 16751180, 17360488, 20870715 and 7 more]; RCHY1 (BioGRID) [PMID 34091597]; RECQL (BioGRID) [PMID 22705827]; RECQL4 (BioGRID) [PMID 29229926, 34921745]; RGS2 (BioGRID) [PMID 25970626, 34041882]; RHOBTB2 (BioGRID) [PMID 31871319]; RICTOR (IntAct/BioGRID) [PMID 17461779, 23297343]; RIN3 (IntAct/BioGRID) [PMID 32552912]; RING1 (BioGRID) [PMID 35831314]; RMDN1 (BioGRID) [PMID 35271311]; RMND5A (BioGRID) [PMID 29911972]; RNF113A (BioGRID) [PMID 35819319]; RNF146 (IntAct) [PMID 21799911].
DDB1 interacts with RNF169 (BioGRID) [PMID 28325877]; RNF20 (IntAct) [PMID 19214193]; RNF40 (BioGRID) [PMID 29507117]; RNF7 (BioGRID) [PMID 35831314]; RNF8 (BioGRID) [PMID 35831895]; RO60 (BioGRID) [PMID 35831314]; RORA (BioGRID) [PMID 23063525]; RPA1 (BioGRID) [PMID 24332808]; RPA2 (BioGRID) [PMID 24332808]; RPA3 (BioGRID) [PMID 24332808]; RPL23AP32 (BioGRID) [PMID 33961781]; RPS27A (DIP) [PMID 23314863]; RPS6KB2 (BioGRID) [PMID 25324306]; RPS7 (BioGRID) [PMID 22939629]; RPS9 (IntAct) [PMID 17461779]; RPTOR (BioGRID) [PMID 23297343, 31825840, 34031390]; RSF1 (BioGRID) [PMID 35831314]; RSRC1 (BioGRID) [PMID 35271311]; RTN4 (BioGRID) [PMID 22939629]; RUFY1 (BioGRID) [PMID 36282215]; RUVBL2 (BioGRID) [PMID 35831314]; RYBP (IntAct/BioGRID) [PMID 34316702]; S100A2 (BioGRID) [PMID 35831314]; SALL2 (BioGRID) [PMID 21228219]; SAMHD1 (DIP/BioGRID) [PMID 21613998, 22362772].
DDB1 interacts with SAP130 (BioGRID) [PMID 25189618]; SAP30 (BioGRID) [PMID 25189618]; SAP30BP (BioGRID) [PMID 22939629]; SF1 (IntAct) [PMID 26420826]; SF3A3 (BioGRID) [PMID 26344197]; SFPQ (BioGRID) [PMID 35831314]; SGPL1 (BioGRID) [PMID 35271311]; SHANK3 (IntAct/BioGRID) [PMID 21653829]; SHC1 (IntAct/BioGRID) [PMID 19380743, 31980649]; SHCBP1 (BioGRID) [PMID 35831314]; SHLD2 (BioGRID) [PMID 30154076]; SIN3A (BioGRID) [PMID 25189618]; SIRT1 (BioGRID) [PMID 34163012]; SIRT6 (BioGRID) [PMID 24169447]; SIRT7 (BioGRID) [PMID 22586326, 24703702, 28655758, 28886238, 33648539]; SKIC8 (BioGRID) [PMID 31155351, 35831314]; SKP1 (DIP) [PMID 23314863]; SKP2 (BioGRID) [PMID 16537899, 31181401]; SLBP (BioGRID) [PMID 27203182]; SLC15A3 (IntAct/BioGRID) [PMID 30833792]; SLC16A11 (IntAct) [PMID 28666119]; SLFN11 (BioGRID) [PMID 33536335]; SLX4 (IntAct/BioGRID) [PMID 22902628, 24412650]; SMARCA5 (BioGRID) [PMID 35831314]; SMC1A (BioGRID) [PMID 31010829].
DDB1 interacts with SMU1 (BioGRID) [PMID 29507117]; SNAI1 (BioGRID) [PMID 34026424]; SNRNP200 (BioGRID) [PMID 35831314]; SNRNP40 (IntAct/BioGRID) [PMID 17041588, 35831314, 37689310]; SNRNP70 (BioGRID) [PMID 29802200]; SNU13 (BioGRID) [PMID 26344197]; SNW1 (IntAct/BioGRID) [PMID 12840015, 35831314]; SNX2 (BioGRID) [PMID 26344197]; SOX2 (BioGRID) [PMID 30405104, 30442713]; SPDL1 (BioGRID) [PMID 30258100]; SPIN4 (BioGRID) [PMID 33636084]; SRRT (BioGRID) [PMID 35831314]; SRSF6 (BioGRID) [PMID 35271311]; SRSF9 (BioGRID) [PMID 22939629]; SSRP1 (BioGRID) [PMID 35271311, 35831314]; STAG2 (BioGRID) [PMID 31010829]; STAT1 (IntAct/BioGRID) [PMID 21988832]; STIP1 (BioGRID) [PMID 33239621]; STK39 (BioGRID) [PMID 31614064]; STRAP (BioGRID) [PMID 35831314]; STRIP1 (BioGRID) [PMID 22939629]; STRN4 (BioGRID) [PMID 22939629]; SUB1 (BioGRID) [PMID 35271311]; SUDS3 (BioGRID) [PMID 25189618]; SUPT16H (BioGRID) [PMID 35271311, 35320725, 35831314].
DDB1 interacts with SUPT3H (BioGRID) [PMID 11564863]; SUV39H1 (BioGRID) [PMID 24292684, 33357448]; SUZ12 (IntAct/BioGRID) [PMID 23238014, 27634302]; TADA2A (BioGRID) [PMID 20508642]; TAF1 (BIND) [PMID 12808131]; TAF15 (BioGRID) [PMID 22939629]; TBL1X (BioGRID) [PMID 34026424]; TBL1XR1 (BioGRID) [PMID 34026424]; TBL3 (BioGRID) [PMID 17392787]; TCERG1 (BioGRID) [PMID 22939629]; TECR (BioGRID) [PMID 35271311]; TERF1 (BioGRID) [PMID 20811636]; TERF2 (BioGRID) [PMID 20811636]; TERT (BioGRID) [PMID 23362280]; TET1 (BioGRID) [PMID 25557551]; TET2 (BioGRID) [PMID 25557551]; TET3 (BioGRID) [PMID 25557551]; TFIP11 (BioGRID) [PMID 35271311]; TGFB1 (BioGRID) [PMID 27684187]; TGOLN2 (BioGRID) [PMID 35696571]; TLE1 (BioGRID) [PMID 35831314]; TLE2 (IntAct) [PMID 17041588]; TLE3 (BioGRID) [PMID 35831314]; TNFRSF1B (IntAct) [PMID 14743216]; TOPBP1 (BioGRID) [PMID 24239288].
DDB1 interacts with TOR1AIP2 (BioGRID) [PMID 16964240]; TP53 (BioGRID) [PMID 23443559, 32807901]; TP73 (BioGRID) [PMID 23085759]; TPM2 (BioGRID) [PMID 22939629]; TPR (BioGRID) [PMID 22939629]; TRAF6 (IntAct/BioGRID) [PMID 17353931, 25499913]; TRAIP (BioGRID) [PMID 27462463]; TRIB1 (IntAct/BioGRID) [PMID 32707033]; TRIB3 (IntAct/BioGRID) [PMID 32707033]; TRIM25 (BioGRID) [PMID 29117863]; TRIM28 (BioGRID) [PMID 32068487]; TRIM63 (IntAct) [PMID 31391242]; TRIM67 (BioGRID) [PMID 36215168]; TRPC4AP (IntAct/DIP/BioGRID) [PMID 16964240, 19966799, 20551172, 26038816, 28514442, 33961781 and 2 more]; TSC22D1 (IntAct) [PMID 17353931]; TUBA1A (IntAct) [PMID 27291054]; TUBB (BioGRID) [PMID 35831314]; TUBB3 (IntAct) [PMID 27291054]; TUBGCP2 (BioGRID) [PMID 23443559]; U2AF2 (BioGRID) [PMID 35831314]; U2SURP (BioGRID) [PMID 35271311]; UBA1 (BioGRID) [PMID 22145905]; UBA52 (DIP) [PMID 23314863]; UBB (DIP) [PMID 23314863]; UBC (DIP/BioGRID) [PMID 16196087, 16964240, 23314863].
DDB1 interacts with UBE2E3 (BioGRID) [PMID 17452440]; UBE2M (BioGRID) [PMID 28581483]; UBE2O (BioGRID) [PMID 36273042]; UBR5 (BioGRID) [PMID 19287380, 35831314]; UBXN1 (IntAct/BioGRID) [PMID 18775313]; UBXN7 (IntAct/BioGRID) [PMID 18775313]; UCHL1 (BioGRID) [PMID 23297343]; UFL1 (BioGRID) [PMID 32807901]; UNG (BioGRID) [PMID 20870715, 22292079]; USP11 (BioGRID) [PMID 33567341]; USP14 (BioGRID) [PMID 30425250]; USP15 (BioGRID) [PMID 35831314]; USP9Y (IntAct) [PMID 19214193]; UVRAG (BioGRID) [PMID 27203177, 30686098]; UVSSA (BioGRID) [PMID 22902626, 32355176]; VAMP3 (IntAct) [PMID 16169070]; VASP (BioGRID) [PMID 22863883]; VCP (IntAct) [PMID 18775313]; VIRMA (BioGRID) [PMID 29507755, 35831314]; VPS35 (BioGRID) [PMID 35271311]; VTN (BioGRID) [PMID 22939629]; WARS1 (BioGRID) [PMID 35831314]; WDFY1 (BioGRID) [PMID 36103833]; WDR11 (BioGRID) [PMID 35831314]; WDR26 (IntAct/BioGRID) [PMID 17041588, 29911972, 35831314].
DDB1 interacts with WDR5 (IntAct/BioGRID) [PMID 17041588, 31155351, 33022573, 35831314]; WDR5B (IntAct) [PMID 17041588]; WDR70 (BioGRID) [PMID 30791110]; WDR76 (BioGRID) [PMID 27248496, 31353912]; WDR77 (BioGRID) [PMID 29846670]; WDTC1 (IntAct/DIP/BioGRID) [PMID 16949367, 16964240, 19966799, 27113764, 28514442, 33961781 and 2 more]; WIPI2 (BioGRID) [PMID 30898011]; WSB1 (BioGRID) [PMID 17079684]; WSB2 (BioGRID) [PMID 17079684]; WWP1 (BioGRID) [PMID 35264565]; XPA (BioGRID) [PMID 19056823]; XPC (DIP/BioGRID) [PMID 15882621, 17196446, 22039351]; XRCC5 (BioGRID) [PMID 28035050]; YARS1 (BioGRID) [PMID 26344197]; YWHAE (BioGRID) [PMID 23472066]; YWHAZ (IntAct) [PMID 15161933]; ZAP70 (IntAct) [PMID 31585087]; ZBTB2 (BioGRID) [PMID 33301849]; ZBTB38 (BioGRID) [PMID 29490077]; ZBTB7A (BioGRID) [PMID 26446488]; ZC3H13 (BioGRID) [PMID 35831314]; ZDHHC5 (IntAct) [PMID 31402609]; ZEB2 (BioGRID) [PMID 34026424]; ZFP91 (BioGRID) [PMID 35831314]; ZMYND8 (BioGRID) [PMID 25593309].
DDB1 interacts with ZNF263 (BioGRID) [PMID 32051553]; ZNF277 (IntAct/BioGRID) [PMID 20211142]; ZNF746 (BioGRID) [PMID 25315684]; ZRANB1 (BioGRID) [PMID 35944360]; ZUP1 (BioGRID) [PMID 29563501].
DDB1 is in a complex with ABCF2 (CORUM) [PMID 12840015]; AHR (CORUM) [PMID 17392787]; AMBRA1 (IntAct) [PMID 14681455, 25499913, 33854239]; ARNT (CORUM) [PMID 17392787]; BMI1 (CORUM) [PMID 15009096]; BTRC (CORUM) [PMID 19557001]; CBX3 (CORUM) [PMID 15009096]; CBX8 (CORUM) [PMID 15009096]; CDC5L (CORUM) [PMID 12840015]; CDT1 (CORUM) [PMID 15448697]; CENPA (CORUM) [PMID 15009096]; CENPB (CORUM) [PMID 15009096]; CENPC (CORUM) [PMID 15009096]; CENPH (CORUM) [PMID 15009096]; CENPI (CORUM) [PMID 15009096]; CENPK (CORUM) [PMID 15009096]; CENPL (CORUM) [PMID 15009096]; CENPM (CORUM) [PMID 15009096]; CENPO (CORUM) [PMID 15009096]; CENPU (CORUM) [PMID 15009096]; COBLL1 (CORUM) [PMID 15009096]; COP1 (CORUM) [PMID 14739464]; COPS2 (CORUM) [PMID 12732143, 16861906]; COPS3 (CORUM) [PMID 12732143]; COPS4 (CORUM) [PMID 12732143].
DDB1 is in a complex with COPS5 (CORUM) [PMID 12732143]; COPS6 (CORUM) [PMID 12732143]; COPS7A (CORUM) [PMID 12732143]; COPS8 (CORUM) [PMID 12732143]; CRBN (IntAct/CORUM) [PMID 14681455, 20223979, 25108355, 34553266, 35101445]; CUL4A (IntAct/CORUM) [PMID 12732143, 14681455, 14739464, 15009096, 15448697, 15784617 and 38 more]; CUL4B (IntAct/CORUM) [PMID 14681455, 15784617, 16678110, 16861906, 16949367, 17041588 and 33 more]; DCAF1 (IntAct/CORUM) [PMID 14681455, 19287380, 34595758]; DCAF10 (IntAct) [PMID 14681455, 16949367, 33898171]; DCAF11 (IntAct) [PMID 14681455, 16949367, 31586112, 34758320]; DCAF12 (IntAct) [PMID 14681455, 16949367, 31267705, 32627813, 33869224, 34065512]; DCAF13 (IntAct) [PMID 14681455, 16949367, 30111536]; DCAF15 (IntAct) [PMID 14681455, 30564455, 31693891, 31693911]; DCAF16 (IntAct) [PMID 14681455, 16949367, 33636084, 34720086]; DCAF17 (IntAct) [PMID 14681455, 16949367, 29907856]; DCAF4 (IntAct) [PMID 14681455, 19966799, 30945288]; DCAF5 (IntAct) [PMID 14681455, 29691401, 30442713]; DCAF6 (IntAct) [PMID 14681455, 15784617, 28212551]; DCAF7 (IntAct) [PMID 14681455, 16949367]; DCAF8 (IntAct) [PMID 14681455, 16949367, 19966799, 33288900, 34429321]; DDA1 (IntAct) [PMID 14681455, 30564455, 31693891, 31693911]; DDB2 (IntAct/CORUM) [PMID 12732143, 14681455, 16223728, 16678110, 19109893, 19966799 and 2 more]; DDIT4 (CORUM) [PMID 19557001]; DDX23 (CORUM) [PMID 12840015]; DET1 (CORUM) [PMID 14739464].
DDB1 is in a complex with DHX38 (CORUM) [PMID 15009096]; DTL (IntAct/CORUM) [PMID 14681455, 16861906, 19332548, 34068957]; DYRK2 (CORUM) [PMID 19287380]; EED (CORUM) [PMID 17041588]; EEF1A1 (CORUM) [PMID 12840015]; EEF1G (CORUM) [PMID 12840015]; EFTUD2 (CORUM) [PMID 12840015]; ERCC8 (IntAct/CORUM) [PMID 12732143, 14681455, 22118460]; FBL (CORUM) [PMID 15009096]; GPS1 (CORUM) [PMID 12732143, 16861906]; GRWD1 (CORUM) [PMID 17041588]; HNRNPU (CORUM) [PMID 12840015]; HSPA5 (CORUM) [PMID 12840015, 15009096]; HSPA8 (CORUM) [PMID 15009096]; KIF23 (CORUM) [PMID 15009096]; MATR3 (CORUM) [PMID 12840015]; MSH2 (CORUM) [PMID 12840015]; NUP93 (CORUM) [PMID 15009096]; PFKL (CORUM) [PMID 12840015]; PHIP (IntAct) [PMID 14681455, 16949367, 30018425, 33503431]; PLPPR3 (CORUM) [PMID 15009096]; POLR2A (CORUM) [PMID 12732143]; PRPF8 (CORUM) [PMID 12840015]; RACGAP1 (CORUM) [PMID 15009096]; RBBP5 (CORUM) [PMID 17041588].
DDB1 is in a complex with RBX1 (IntAct/CORUM) [PMID 12732143, 14681455, 14739464, 15448697, 15784617, 16678110 and 38 more]; RING1 (CORUM) [PMID 15009096]; RNF2 (CORUM) [PMID 15009096]; RSF1 (CORUM) [PMID 15009096]; SFPQ (CORUM) [PMID 12840015]; SHCBP1 (CORUM) [PMID 15009096]; SKIC8 (CORUM) [PMID 17041588]; SMARCA5 (CORUM) [PMID 15009096]; SNRNP200 (CORUM) [PMID 12840015]; SNRNP40 (CORUM) [PMID 17041588]; SNW1 (CORUM) [PMID 12840015]; SRRT (CORUM) [PMID 15009096]; SSRP1 (CORUM) [PMID 15009096]; SUPT16H (CORUM) [PMID 15009096]; TBL3 (CORUM) [PMID 17392787]; TLE1 (CORUM) [PMID 17041588]; TLE2 (CORUM) [PMID 17041588]; TLE3 (CORUM) [PMID 17041588]; TUBB (CORUM) [PMID 12840015]; UBR5 (CORUM) [PMID 12840015, 19287380]; VIRMA (CORUM) [PMID 15009096]; WDR11 (CORUM) [PMID 15009096]; WDR26 (CORUM) [PMID 17041588]; WDR5 (CORUM) [PMID 17041588]; WDR5B (CORUM) [PMID 17041588].
DDB1 is in a complex with WDTC1 (IntAct) [PMID 14681455, 16949367, 19966799, 27113764]; WTAP (CORUM) [PMID 15009096]; ZC3H13 (CORUM) [PMID 15009096]; ZFP91 (CORUM) [PMID 15009096].